adrenomedullin receptor activity
Sus scrofa, Gene Ontology annotations

Combining with adrenomedullin to initiate a change in cell activity.

Identifier: GO:0001605
Parent terms: is a calcitonin family receptor activity
Aspect: molecular function
Evidence codes: IBA biological aspect of ancestor; IEA electronic annotation

Genes annotated directly (3):
- RAMP2 (receptor activity modifying protein 2): enables, IEA
- RAMP3 (receptor activity modifying protein 3): enables, IEA
- CALCRL (calcitonin receptor like receptor): enables, IBA; IEA
